Organism: Homo sapiens
Source: Harmonizome dataset HMDB Metabolites of Enzymes
Set type: metabolite
Association: protein-metabolite associations by manual literature curation
Measurement: association by literature curation

Genes (34):
LIPA APOA4 CD36 PNPLA4 MOGAT2 CPT2 PLB1 LPL PNLIPRP2 APOB DGAT2 LIPE APOA1 APOE LIPG CPT1B MTTP PNLIPRP1 PNPLA3 MOGAT3 CPT1A LIPF CEL CES1 MGLL
MOGAT1 P4HB SLC27A1 CETP DGAT1 LIPC APOC3 APOA5 PNLIP

Gene list: TG(20:0/20:3n6/20:3(5Z,8Z,11Z))
Link: http://www.hmdb.ca/metabolites/HMDB45953
